protein carrier activity
Gallus gallus, Gene Ontology annotations

Directly binding to a protein and delivering it either to an acceptor molecule or to a specific location.

Identifier: GO:0140597
Synonyms: protein carrier chaperone
Parent terms: is a molecular carrier activity
Child terms with annotated genes: membrane insertase activity (10); unfolded protein holdase activity (5); membrane protein dislocase activity (3); histone chaperone activity (10)
Aspect: molecular function
Evidence codes: IBA biological aspect of ancestor; IEA electronic annotation; ISS sequence or structural similarity

Genes annotated directly (3):
- PEX5 (peroxisomal biogenesis factor 5): enables, ISS
- ANKRD13C (ankyrin repeat domain 13C): enables, IBA
- GET4 (golgi to ER traffic protein 4): enables, IBA; IEA

Genes annotated directly: contributes to, IEA (4):
- IFT122 (intraflagellar transport 122)
- IFT140 (intraflagellar transport 140)
- IFT27 (intraflagellar transport 27)
- WDR35 (WD repeat domain 35)

Genes annotated directly: enables, IEA (8):
BSG, CLU, CNTFR, DUSP16, GAS1, LOC107049500, PDCD2, WFS1

Further genes annotated to more specific terms (28):
SPTY2D1, PEX6, PRDM12, ATP13A1, EMC3, A0A8V0XAB0, SMARCAD1, EMC7, PFDN5, TIMM10, MTCH1, EMC8, PFDN4, LOC121107545, COX18, VPS72, APLF, EMC1, MMGT1, OXA1L, NAP1L1, CHAF1A, IPO9, PFDN6, EMC2,
ANP32E, TIMM22, PEX1
